Set: negative regulation of JNK cascade
Species: Homo sapiens
Database: Harmonizome dataset GO Biological Process Annotations 2023
Description: Any process that stops, prevents, or reduces the frequency, rate or extent of signal transduction mediated by the JNK cascade. (Gene Ontology, GO_0046329)
Link: http://amigo.geneontology.org/amigo/term/GO_0046329
Set type: biological process
Association: gene-biological process associations from curated gene annotations
Measurement: association by literature curation

Genes (35):
DUSP16, TAOK3, DUSP3, PINK1, SIRPA, MAPK8IP1, SH3RF2, GPS2, GSTP1, ITCH, DNAJA1, NCOR1, DACT1, DUSP19, CYLD, HDAC3, SERPINB3, MARVELD3, DUSP10, PER1, ZNF675, MECOM, PDCD4, NPPA, FKTN,
PRMT1, HIPK3, ZMYND11, KLHL31, PRKN, MEN1, AMBP, ANKS1B, F2RL1, PTPN22
